CDYL (Homo sapiens): relations recorded in MSigDB transcription factor motif sets

CDYL has its expression controlled by ETS2; HLF; HNF1A; IRF7; LEF1; LHX3; NFIL3; RORA; RUNX1; TEF; TP53; VSX1.